Organism: Homo sapiens
Source: Human Reference Atlas ASCT+B tables
Organ: large intestine

Gene markers (2):
keratin 19, keratin 7

Protein markers (2):
- keratin 7
- keratin 19

Cell type: eccrine, large intestine
Located in: eccrine sweat gland
